# biotin--[biotin carboxyl-carrier protein] ligase activity

Organism: Drosophila melanogaster
Source: Gene Ontology annotations
Aspect: molecular function
Evidence codes: IBA biological aspect of ancestor; IEA electronic annotation; IMP mutant phenotype

Catalysis of the reaction: ATP + biotin + L-lysyl-[protein] = AMP + diphosphate + H+ + N(6)-biotinyl-L-lysyl-[protein].

Genes annotated directly (1):
- Hcs (Holocarboxylase synthetase): enables, IMP PMID:17056793; IEA; IBA

Identifier: GO:0004077
Synonyms: biotin-protein ligase activity
Parent terms: is a ligase activity, forming carbon-nitrogen bonds; is a catalytic activity, acting on a protein
